# negative regulation of bile acid biosynthetic process

Organism: Bos taurus
Source: Gene Ontology annotations
Aspect: biological process
Evidence codes: IEA electronic annotation

Any process that stops, prevents, or reduces the frequency, rate or extent of the chemical reactions and pathways resulting in the formation of bile acids.

Genes annotated directly (2):
- PROX1 (prospero homeobox 1): involved in, IEA
- FGF19 (fibroblast growth factor 19): involved in, IEA

Identifier: GO:0070858
Synonyms: down regulation of bile acid biosynthetic process; down-regulation of bile acid biosynthetic process; downregulation of bile acid biosynthetic process; negative regulation of bile acid anabolism; negative regulation of bile acid biosynthesis; negative regulation of bile acid formation
Parent terms: is a negative regulation of steroid biosynthetic process; is a negative regulation of small molecule metabolic process; is a regulation of bile acid biosynthetic process
Regulates: negatively regulates bile acid biosynthetic process
